# PMID25991433-Compound-A1

Organism: Homo sapiens
Source: DGIdb

Targets (6):
- MAPK8 (mitogen-activated protein kinase 8): TTD
- MAPK9 (mitogen-activated protein kinase 9): TTD
- CDK1 (cyclin dependent kinase 1): TTD
- MAPK10 (mitogen-activated protein kinase 10): TTD
- CDK4 (cyclin dependent kinase 4): TTD
- CDK2 (cyclin dependent kinase 2): TTD
